ABCF3
Homo sapiens, miEAA, NPInter mature

microRNAs (26):
- hsa-miR-615-3p
- hsa-miR-139-3p
- hsa-miR-432-3p
- hsa-miR-3175
- hsa-miR-1275
- hsa-miR-194-3p
- hsa-miR-29b-2-5p
- hsa-miR-185-3p
- hsa-miR-1234-3p
- hsa-miR-298
- hsa-miR-486-3p
- hsa-miR-520c-3p
- hsa-miR-455-3p
- hsa-miR-29c-3p
- hsa-miR-663b
- hsa-miR-589-3p
- hsa-miR-612
- hsa-miR-4271
- hsa-miR-373-3p
- hsa-miR-520b-3p
- hsa-miR-324-3p
- hsa-miR-4306
- hsa-miR-625-3p
- hsa-miR-122-3p
- hsa-miR-376c-3p
- hsa-miR-3122
